# CD4+ T helper cell, Spleen, Undefined

Organism: Homo sapiens
Source: CellMarker 2.0
Tissue: Spleen
Condition: Undefined

Marker genes (1):
- CD4 (CD4 molecule): experiment (PMID 34678650)

Papers: Drug-eluting immune checkpoint blockade antibody-nanoparticle conjugate enhances locoregional and systemic combination cancer immunotherapy through T lymphocyte targeting. Biomaterials 2021 (PMID 34678650)
